Organism: Canis lupus familiaris
Source: Gene Ontology annotations
Aspect: molecular function
Evidence codes: IEA electronic annotation

Genes annotated directly: enables, IEA (4):
MTTP, PITPNA, PITPNB, STARD7

GO term: phosphatidylcholine transfer activity
Removes phosphatidylcholine from a membrane or a monolayer lipid particle, transports it through the aqueous phase while protected in a hydrophobic pocket, and brings it to an acceptor membrane or lipid particle.
Identifier: GO:0120019
Synonyms: phosphatidylcholine carrier activity
Parent terms: is a phospholipid transfer activity
